Organism: Homo sapiens
Source: Enrichr library Rare Diseases GeneRIF Gene Lists
Set type: genes associated with a disease
Resource: https://www.ncbi.nlm.nih.gov/gene/about-generif

Genes (10):
- DHRS3 (dehydrogenase/reductase 3)
- DLX5 (distal-less homeobox 5)
- DLX6 (distal-less homeobox 6)
- FGF8 (fibroblast growth factor 8)
- FGFR1 (fibroblast growth factor receptor 1)
- IRF6 (interferon regulatory factor 6)
- JAG2 (jagged canonical Notch ligand 2)
- MID1 (midline 1)
- SATB2 (SATB homeobox 2)
- TP63 (tumor protein p63)

Gene set: Ectrodactyly cleft palate syndrome
